Gene list: regulation of mitochondrion organization (GO:0010821)
Species: Drosophila melanogaster
Database: FlyEnrichr library GO Biological Process GeneRIF Predicted zscore
Set type: genes predicted for the term from their co-expression with genes already linked to it

Genes (46):
- Klp61F (Kinesin-like protein at 61F)
- Ack (Activated Cdc42 kinase)
- Rip11 (Rab11 interacting protein)
- Patj (patj)
- Sara (Smad anchor for receptor activation)
- SREBP (Sterol regulatory element binding protein)
- step (steppke)
- spi (spitz)
- hyd (hyperplastic discs)
- Cul2 (Cullin 2)
- heix (heixuedian)
- sax (saxophone)
- sti (sticky)
- stac (staccato)
- IntS14 (Integrator 14)
- pav (pavarotti)
- kto (kohtalo)
- SMC1 (Structural maintenance of chromosomes 1)
- BoYb (Brother of Yb)
- AGO2 (Argonaute 2)
- cnk (connector enhancer of ksr)
- snama (something that sticks like glue)
- Ge-1 (Ge-1)
- Myb (Myb oncogene-like)
- RtGEF (Rho-type guanine nucleotide exchange factor)
- loco (locomotion defects)
- PPO3 (Prophenoloxidase 3)
- dos (daughter of sevenless)
- BubR1 (Bub1-related kinase)
- Cyfip (Cytoplasmic FMR1 interacting protein)
- Gcn5 (Gcn5 acetyltransferase)
- scny (scrawny)
- Arp3 (Actin-related protein 3)
- Git (G protein-coupled receptor kinase interacting ArfGAP)
- Iswi (Imitation SWI)
- Dark (Death-associated APAF1-related killer)
- Vps35 (Vacuolar protein sorting 35)
- scra (scraps)
- yata (yata)
- eEF1gamma (eukaryotic translation elongation factor 1 gamma)
- Prp19 (Pre-RNA processing factor 19)
- Eb1 (Eb1)
- emb (embargoed)
- CaBP1 (calcium-binding protein 1)
- ncd (non-claret disjunctional)
- ema (endosomal maturation defective)
